microRNA set: GTPase inhibitor activity
Species: Homo sapiens
Database: miEAA, miRPathDB GO Molecular function mature

microRNAs (4):
hsa-miR-208a-3p, hsa-miR-208b-3p, hsa-miR-214-3p, hsa-miR-1296-5p
